# type 3 metabotropic glutamate receptor binding

Organism: Gallus gallus
Source: Gene Ontology annotations
Aspect: molecular function
Evidence codes: IEA electronic annotation

Binding to a type 3 metabotropic glutamate receptor.

Genes annotated directly (1):
- SLC9A3R1 (SLC9A3 regulator 1): enables, IEA

Identifier: GO:0031800
Parent terms: is a G protein-coupled glutamate receptor binding
